Organism: Homo sapiens
Source: miEAA, miRTarBase mature

microRNAs (15):
hsa-miR-1-3p hsa-miR-124-3p hsa-miR-148a-3p hsa-miR-152-3p hsa-miR-16-5p hsa-miR-181a-5p hsa-miR-186-5p hsa-miR-206 hsa-miR-218-5p hsa-miR-26a-5p hsa-miR-320a-3p hsa-miR-335-5p hsa-miR-338-3p hsa-miR-338-5p hsa-miR-9-5p

microRNA set: NRP1
